Organism: Bos taurus
Source: Gene Ontology annotations
Aspect: biological process
Evidence codes: ISS sequence or structural similarity

Genes annotated directly (2):
- HES1 (hes family bHLH transcription factor 1): involved in, ISS
- ARL2BP (ADP ribosylation factor like GTPase 2 binding protein): involved in, ISS

GO term: positive regulation of tyrosine phosphorylation of STAT protein
Any process that activates or increases the frequency, rate or extent of the introduction of a phosphate group to a tyrosine residue of a STAT (Signal Transducer and Activator of Transcription) protein.
Identifier: GO:0042531
Synonyms: up regulation of tyrosine phosphorylation of STAT protein; up-regulation of tyrosine phosphorylation of STAT protein; upregulation of tyrosine phosphorylation of STAT protein
Parent terms: is a regulation of tyrosine phosphorylation of STAT protein; is a positive regulation of peptidyl-tyrosine phosphorylation
Regulates: positively regulates tyrosine phosphorylation of STAT protein
